# PRC1

Organism: Homo sapiens
Source: Harmonizome dataset Pathway Commons Protein-Protein Interactions
Set type: interacting protein
Association: protein-protein associations from low-throughput or high-throughput protein-protein interaction data
Measurement: association by data aggregation

protein regulator of cytokinesis 1. This gene encodes a protein that is involved in cytokinesis. The protein is present at high levels during the S and G2/M phases of mitosis but its levels drop dramatically when the cell exits mitosis and enters the G1 phase. It is located in the nucleus during interphase, becomes associated with mitotic spindles in a highly dynamic manner during mitosis, and localizes to the cell mid-body during cytokinesis. This protein has been shown to be a substrate of several cyclin-dependent kinases (CDKs). It is necessary for polarizing parallel microtubules and concentrating the factors responsible for contractile ring assembly. Alternative splicing results in multiple transcript variants. [provided by RefSeq, Jun 2012] (NCBI Entrez Gene Database, 9055)

Genes (197):
ABL1, ACTR1A, ALYREF, ANAPC10, ANXA2, AP3B1, ARCN1, ARL1, ARL8B, ASF1A, ASH2L, BACH1, BCAS2, BCL7C, BET1, C1orf35, CAD, CAMSAP3, CAPZA2, CCDC59, CCDC85B, CCNA2, CCNB1, CCNE1, CD2AP,
CDC23, CDC42, CDK1, CDK2, CELF2, CENPE, CEP55, CFL1, CHAF1A, CLASP1, CNOT12, COA5, COL1A1, COX5B, CPSF6, CSE1L, CTPS1, CUL2, DAZAP1, DES, DNAJA2, DNAJC9, DYNLL2, ESS2, FIP1L1,
FIS1, FLYWCH1, GATAD2A, GCN1, GFAP, GIPC1, GNL3L, GSTP1, GTSE1, H1-3, HEY1, HIKESHI, HMGB1, HMMR, HNRNPA1, HOXA9, HOXB9, HOXC8, HOXC9, HSP90AA1, IER3IP1, IPO5, KIF20A, KIF23, KIF4A,
KLF16, KRT20, LDHB, LENG1, LSM14A, LSM2, MAP7D2, MARCKS, MARK2, MAZ, MED30, MED8, MICAL3, MKI67, MSANTD4, MSX1, MYC, MYH10, MYL12A, MYL6, MZT2B, NACA, NCOR1, NEFM, NRF1,
NUP155, NUP50, PBK, PDCD6, PDCD7, PLK1, PLS3, POLR2A, PPIL1, PRMT1, PRPF19, PRPF31, PTBP3, RAB10, RAB1A, RAB23, RAB8B, RABAC1, RAC3, RACGAP1, RAE1, RAN, RBFOX2, RBM39, RCBTB1,
RER1, RNPC3, RPL11, RPL30, RPL35A, RPL38, RPRD1A, RPS10, RPS11, RPS14, RPS19BP1, RPS27, RPS28, RPS4X, RPS7, SACK1D, SEC16A, SEC24B, SEPTIN9, SERPINE1, SF3B5, SH3KBP1, SHCBP1, SKA3, SMARCA5,
SMARCB1, SNAP29, SNRNP35, SNRPA, SNRPE, SNX3, SRI, SRP19, SSBP1, SSRP1, SUMO2, TACC2, TAF15, TARDBP, TERF2, TF, TFCP2, THOC2, TIA1, TIMM44, TMED10, TMPO, TNPO1, TNPO2, TNRC6C,
TOPBP1, TP53, TRIM33, TRIM37, TRIP11, TUBA1A, TUBA1C, TUBB, TXN, UBC, UPF1, UPF2, USHBP1, VAT1, WDR41, WDR48, XPO1, XPO5, YIPF1, YKT6, ZMAT5, ZNF768

Link: http://www.ncbi.nlm.nih.gov/gene/9055
